Organism: Homo sapiens
Source: Enrichr library dbGaP
Set type: genes mapped to variants associated with a trait
Resource: http://www.ncbi.nlm.nih.gov/gap

Genes (9):
BCR DROSHA HUS1 NAE1 NCAM1 OSCP1 PPBP RAB36 TRIO

Gene set: Blood Vessels
